Organism: Homo sapiens
Source: Harmonizome dataset MiRTarBase microRNA Targets
Set type: microRNA
Association: target gene-microRNA associations from low-throughput or high-throughput microRNA targeting studies
Measurement: association by data aggregation

Genes (48):
- ABCF2 (ATP binding cassette subfamily F member 2)
- ACTB (actin beta)
- ACTG1 (actin gamma 1)
- AGO1 (argonaute RISC component 1)
- ARRDC1 (arrestin domain containing 1)
- ASXL2 (ASXL transcriptional regulator 2)
- ATXN2L (ataxin 2 like)
- CCDC12 (coiled-coil domain containing 12)
- CD9 (CD9 molecule)
- CIZ1 (CDKN1A interacting zinc finger protein 1)
- CSDE1 (cold shock domain containing E1)
- DCAF7 (DDB1 and CUL4 associated factor 7)
- DYNLT1 (dynein light chain Tctex-type 1)
- ERBB2 (erb-b2 receptor tyrosine kinase 2)
- ERLIN2 (ER lipid raft associated 2)
- FASN (fatty acid synthase)
- GLI1 (GLI family zinc finger 1)
- GRK6 (G protein-coupled receptor kinase 6)
- HNRNPUL2 (heterogeneous nuclear ribonucleoprotein U like 2)
- HSPA1B (heat shock protein family A (Hsp70) member 1B)
- INPPL1 (inositol polyphosphate phosphatase like 1)
- JMJD1C (jumonji domain containing 1C)
- KIAA1671 (KIAA1671)
- KPNA2 (karyopherin subunit alpha 2)
- MAT2A (methionine adenosyltransferase 2A)
- MAZ (MYC associated zinc finger protein)
- MSH3 (mutS homolog 3)
- NKRF (NFKB repressing factor)
- NOTCH1 (notch receptor 1)
- NOTCH2 (notch receptor 2)
- PAQR8 (progestin and adipoQ receptor family member 8)
- PBX2 (PBX homeobox 2)
- PDHA1 (pyruvate dehydrogenase E1 subunit alpha 1)
- PIGA (phosphatidylinositol glycan anchor biosynthesis class A)
- PKM (pyruvate kinase M1/2)
- PLA2G4F (phospholipase A2 group IVF)
- PSD3 (pleckstrin and Sec7 domain containing 3)
- PTPA (protein phosphatase 2 phosphatase activator)
- RPP14 (ribonuclease P/MRP subunit p14)
- SMO (smoothened, frizzled class receptor)
- SRRM1 (serine and arginine repetitive matrix 1)
- THRAP3 (thyroid hormone receptor associated protein 3)
- UCK1 (uridine-cytidine kinase 1)
- VKORC1 (vitamin K epoxide reductase complex subunit 1)
- VPS13C (vacuolar protein sorting 13 homolog C)
- XRCC6 (X-ray repair cross complementing 6)
- ZNF689 (zinc finger protein 689)
- ZNF746 (zinc finger protein 746)

Set: hsa-miR-326
microRNA 326. microRNAs (miRNAs) are short (20-24 nt) non-coding RNAs that are involved in post-transcriptional regulation of gene expression in multicellular organisms by affecting both the stability and translation of mRNAs. miRNAs are transcribed by RNA polymerase II as part of capped and polyadenylated primary transcripts (pri-miRNAs) that can be either protein-coding or non-coding. The primary transcript is cleaved by the Drosha ribonuclease III enzyme to produce an approximately 70-nt stem-loop precursor miRNA (pre-miRNA), which is further cleaved by the cytoplasmic Dicer ribonuclease to generate the mature miRNA and antisense miRNA star (miRNA*) products. The mature miRNA is incorporated into a RNA-induced silencing complex (RISC), which recognizes target mRNAs through imperfect base pairing with the miRNA and most commonly results in translational inhibition or destabilization of the target mRNA. The RefSeq represents the predicted microRNA stem-loop. [provided by RefSeq, Sep 2009] (NCBI Entrez Gene Database, 442900)
Link: http://mirtarbase.mbc.nctu.edu.tw/php/detail.php?mirtid=MIRT000082
